Relations of Homo sapiens PITPNA in MSigDB transcription factor motif sets, through Pathway Commons

PITPNA has its expression controlled by ATF3; EGR1; EGR2; EGR3; EGR4; ELK1; FOXN1; ITGAL; MAX; MYC; SP1; SRF.